# labial sensillum morphology variant

Organism: Caenorhabditis elegans
Source: WormBase phenotype annotations

Animals exhibit variations in the quantity, structure or organization of the sensilla of the mouth compared to control. In C. elegans, these sensillum are arranged in two (inner and outer) concentric rings around the mouth.

Genes whose perturbation gives this phenotype (1):
- ptr-10 (SSD domain-containing protein): (allele) WB:WBVar00251448

Further genes annotated to more specific terms (6):
- che-1 (C2H2-type domain-containing protein;Transcription factor che-1)
- che-3 (Cytoplasmic dynein 2 heavy chain 1)
- che-6 (Cyclic nucleotide-binding domain-containing protein)
- daf-6 (SSD domain-containing protein)
- dig-1 (Mesocentin)
- unc-86 (Transcription factor unc-86)

Identifier: WBPhenotype:0001531
Parent terms: is a sensillum morphology variant
Child terms with annotated genes: inner labial morphology variant (4); outer labial morphology variant (2); dauer labial sensillum variant (1)
